Organism: Homo sapiens
Source: Enrichr library Rummagene signatures
Set type: gene sets mined from supplementary tables of open-access papers
Resource: https://rummagene.com/

Labelled down (123):
NEXN, GRK1, PALM2AKAP2, OR2W3, NECAB2, KIR3DL1, SPAG11A, SLC4A8, HS3ST5, DLEU7, CDKN2B, KIR3DL3, MUCL3, ADCY10, DNER, KIR2DL2, RPS6KB1, KIR2DL1, PCDH11X, TNNT3, WDR19, KIR3DS1, PHYHD1, GSPT2, CDKN2A,
KIR2DS3, SPRR2E, ARL11, CARD6, PCDH10, RIT2, ADAMTSL1, ZSCAN4, PSORS1C2, NPTX1, ALOX5AP, KIR2DL4, ARHGAP20, PZP, GNG3, DSTYK, TCL1A, ADAMTS15, CEP126, LYSMD3, B3GAT2, GPR158, MTUS2, PPP1R12B, GABRA4,
VIL1, SERPINB13, PTGIS, MAOB, KLF17, MBD2, TAL1, PLA2G3, KIR3DL2, SPAG11B, ANKRD45, DKKL1, IL4, APOC2, SPRR2A, ST3GAL6, KIR2DS5, GNRHR, GYPC, SPRR2B, KDR, SFRP4, CCDC88A, STK32B, KIR2DL5A,
SMR3B, CADM2, TM4SF19, PCDH11Y, ADIPOQ, UPK3A, CD40, CAPZA1, MS4A1, FGF2, KIR2DS1, KIR3DP1, ABL1, PTGS2, PDZK1IP1, TMEM108, KIR2DS4, KIR2DL3, TPD52L3, MECOM, KIR2DP1, CILP2, OR4C46, DOCK8, ADAMTS4,
GIMAP1, DSG3, SPRR2F, NUDT12, KIR2DS2, B2M, TSPAN32, SPRR2G, LOXHD1, GRIN3A, LYRM7, FMN2, SPRR2D, TMEM71, CNGB1, KLK1, ATF7IP2, CIITA, IRF8, KIR2DL5B, ZFP41, GKN1, PRKCQ

Set: PMC2496917-1471-2164-9-348-S1.xls-BT-474-DOWN-REGULATED
Study: PMC2496917
